Organism: Homo sapiens
Source: Enrichr library PFOCR Pathways 2023
Set type: genes read from a pathway figure of a published paper
Resource: https://pfocr.wikipathways.org/

Genes (16):
SMAD7 BRAF TSC2 MTOR GRB2 SMAD2 TBR1 ELK1 RHEB SMAD3 PDK1 SMAD4 SMAD6 EEF2K GATA4 GSK3B

Gene set: PMC4071059 F3
Study: PMC4071059
